CHD family mediated chromatin remodeling pathway
Homo sapiens, Rat Genome Database Pathway Ontology annotations

The CHD (chromodomain, helicase, DNA binding) family of remodelers has initially been purified from Xenopus laevis. Some CHD remodelers are involved in sliding and ejection of nucleosome to promote transcription while others may have repressive roles.

Identifier: PW:0001409
Parent terms: is a chromatin remodeling pathway
Evidence codes: TAS traceable author statement

Genes annotated directly (14):
- CHD3 (chromodomain helicase DNA binding protein 3): TAS PMID:24880148
- CHD4 (chromodomain helicase DNA binding protein 4): TAS PMID:24880148
- CHD5 (chromodomain helicase DNA binding protein 5): TAS PMID:24880148
- GATAD2A (GATA zinc finger domain containing 2A): TAS PMID:24880148
- GATAD2B (GATA zinc finger domain containing 2B): TAS PMID:24880148
- HDAC1 (histone deacetylase 1): TAS PMID:24880148
- HDAC2 (histone deacetylase 2): TAS PMID:24880148
- MBD2 (methyl-CpG binding domain protein 2): TAS PMID:24880148
- MBD3 (methyl-CpG binding domain protein 3): TAS PMID:24880148
- MTA1 (metastasis associated 1): TAS PMID:24880148
- MTA2 (metastasis associated 1 family member 2): TAS PMID:24880148
- MTA3 (metastasis associated 1 family member 3): TAS PMID:24880148
- RBBP4 (RB binding protein 4, chromatin remodeling factor): TAS PMID:24880148
- RBBP7 (RB binding protein 7, chromatin remodeling factor): TAS PMID:24880148
